GO term: formation of quadruple SL/U4/U5/U6 snRNP
Species: Bos taurus
Database: Gene Ontology annotations
Description: Formation of a quadruple snRNP complex composed of the spliced leader (SL) RNA along with the U4/U6-U5 tri-snRNP complex. Interactions that may facilitate this include a duplex between the SL and U6 RNAs and interactions between the U5 RNA and the exon sequence at the 5' splice site within the SL RNA.
Identifier: GO:0000353
Parent terms: is a protein-RNA complex assembly; part of mRNA trans splicing, SL addition
Aspect: biological process
Evidence codes: IEA electronic annotation

Genes annotated directly: involved in, IEA (12):
- Bos taurus (cattle) U4 spliceosomal RNA (ENSBTAG00000043625.2)
- Bos taurus (cattle) U4 spliceosomal RNA (ENSBTAG00000043625.3)
- Bos taurus (cattle) U4 spliceosomal RNA (ENSBTAG00000044452.3)
- Bos taurus (cattle) U4 spliceosomal RNA (ENSBTAG00000044452.4)
- Bos taurus (cattle) U4 spliceosomal RNA (ENSBTAG00000044700.2)
- Bos taurus (cattle) U4 spliceosomal RNA (ENSBTAG00000044700.3)
- LOC112442112 (U4 spliceosomal RNA)
- LOC112442478 (uncharacterized LOC112442478)
- LOC112444378 (U6 spliceosomal RNA)
- LOC112447595 (U6 spliceosomal RNA)
- LOC112448176 (uncharacterized LOC112448176)
- LOC112448641 (uncharacterized LOC112448641)

Complexes and other annotated entities (10):
- lncRNA (ENSBTAG00000058126.1): involved in, IEA
- lncRNA (ENSBTAG00000069653.1): involved in, IEA
- U4 spliceosomal RNA (ENSBTAG00000043668.2): involved in, IEA
- U4 spliceosomal RNA (ENSBTAG00000043690.2): involved in, IEA
- U4 spliceosomal RNA (ENSBTAG00000043707.2): involved in, IEA
- U4 spliceosomal RNA (ENSBTAG00000043883.2): involved in, IEA
- U4 spliceosomal RNA (ENSBTAG00000044815.2): involved in, IEA
- U5 spliceosomal RNA (ENSBTAG00000045029.2): involved in, IEA
- U6 spliceosomal RNA (ENSBTAG00000044273.2): involved in, IEA
- U6 spliceosomal RNA (ENSBTAG00000044849.2): involved in, IEA
